ZNF154 (Homo sapiens): relations recorded in curated interaction databases

ZNF154 interacts with A2ML1 (BioGRID) [PMID 33961781]; ALOX12B (BioGRID) [PMID 33961781]; ALOXE3 (BioGRID) [PMID 33961781]; AMY1A (BioGRID) [PMID 33961781]; AMY1B (BioGRID) [PMID 33961781]; AMY1C (BioGRID) [PMID 33961781]; AZGP1 (BioGRID) [PMID 33961781]; CAPNS2 (BioGRID) [PMID 33961781]; CASP14 (BioGRID) [PMID 33961781]; CRNN (BioGRID) [PMID 33961781]; CTSH (BioGRID) [PMID 33961781]; CTSV (BioGRID) [PMID 33961781]; DNASE1L2 (BioGRID) [PMID 33961781]; GDA (BioGRID) [PMID 33961781]; HAL (BioGRID) [PMID 33961781]; IL36G (BioGRID) [PMID 33961781]; KLK7 (BioGRID) [PMID 33961781]; PLBD1 (BioGRID) [PMID 33961781]; PRNP (BioGRID) [PMID 36543142]; QSOX1 (BioGRID) [PMID 33961781]; S100A7 (BioGRID) [PMID 33961781]; SDR9C7 (BioGRID) [PMID 33961781]; SERPINA12 (BioGRID) [PMID 33961781]; SERPINB3 (BioGRID) [PMID 33961781]; SERPINB4 (BioGRID) [PMID 33961781].
ZNF154 interacts with SMTNL2 (BioGRID) [PMID 33961781]; TGM1 (BioGRID) [PMID 33961781]; TYMP (BioGRID) [PMID 33961781]; ZG16B (BioGRID) [PMID 33961781].